# recombination nodule

Organism: Homo sapiens
Source: Gene Ontology annotations
Aspect: cellular component
Evidence codes: IEA electronic annotation; NAS non-traceable author statement

An electron dense structure that is associated with meiotic chromosomes.

Genes annotated directly (5):
- C1orf146 (chromosome 1 open reading frame 146): located in, NAS PMID:30746471
- M1AP (meiosis 1 associated protein): located in, NAS PMID:30746471
- MSH4 (mutS homolog 4): located in, IEA
- SHOC1 (shortage in chiasmata 1): located in, NAS PMID:30746471
- TEX11 (testis expressed 11): located in, NAS PMID:30746471

Complexes and other annotated entities (2):
- M1AP-SHOC1-SPO16-TEX11, male-linked meiotic recombination facilitating complex: located in, NAS PMID:30746471
- SHOC1-SPO16-TEX11, meiotic recombination facilitating complex: located in, NAS PMID:30746471

Further genes annotated to more specific terms (1):
MLH1

Identifier: GO:0005713
Parent terms: is a cellular anatomical structure; part of condensed nuclear chromosome
Child terms with annotated genes: late recombination nodule (1)
